Organism: Rattus norvegicus
Source: miEAA, KEGG mature

microRNAs (29):
rno-miR-144-3p, rno-miR-206-3p, rno-miR-9a-5p, rno-miR-181c-5p, rno-miR-290, rno-miR-132-3p, rno-miR-433-3p, rno-miR-124-3p, rno-miR-212-3p, rno-miR-344b-1-3p, rno-miR-351-3p, rno-miR-21-3p, rno-miR-98-5p, rno-miR-351-5p, rno-miR-26b-5p, rno-miR-384-5p, rno-miR-216a-5p, rno-let-7a-5p, rno-miR-17-5p, rno-miR-27a-3p, rno-miR-499-5p, rno-miR-30c-1-3p, rno-miR-24-3p, rno-miR-146a-5p, rno-miR-29a-3p,
rno-miR-21-5p, rno-miR-26a-5p, rno-miR-350, rno-miR-199a-5p

microRNA set: PD-L1 expression and PD-1 checkpoint pathway in cancer
